X-linked distal spinal muscular atrophy 3
Mus musculus, Alliance of Genome Resources disease annotations

A spinal muscular atrophy characterized by slowly progressive atrophy and weakness of distal muscles of hands and feet with absence of cognitive, pyramidal, or sensory impairment that has material basis in homozygous or hemizygous mutation in ATP7A on Xq21.1.

Identifier: DOID:0111196
Synonyms: ATP7A-related distal motor neuropathy; DSMAX; HMNX; SMAX3; X-linked dHMN3; X-linked distal hereditary motor neuronopathy
Parent terms: is a X-linked recessive disease; is a spinal muscular atrophy
Evidence codes: IEA electronic annotation; TAS traceable author statement

Associated genes (1):
- Atp7a (ATPase, copper transporting, alpha polypeptide): implicated, TAS (Atp7a<tm1.1Mjp>) PMID:25639447; TAS (Atp7a<tm1.2Mlke>) PMID:27293072 | implicated via orthology, IEA based on ATP7A (Hsa)
